Phenotype: early endosome
Species: Drosophila melanogaster
Database: FlyBase phenotype annotations (phenotypic class, or the anatomical structure affected)

Genes whose perturbation gives this phenotype (6):
- Sms (Spermine synthase): Sms<e00382> (adult stage) PMID:29097652
- l(2)gd1 (lethal (2) giant discs 1): l(2)gd1<08> (somatic clone) PMID:17084357
- Lrrk (Leucine-rich repeat kinase): Lrrk<unspecified> PMID:25288684
- Syx7 (Syntaxin 7): Syx7<brd1615> (somatic clone) PMID:25065756
- Vps36 (Vacuolar protein sorting 36): Vps36<L5212> (somatic clone) PMID:19132102
- Vps25 (Vacuolar protein sorting 25): Vps25<N55> (somatic clone) PMID:19132102
